pleural disease
Danio rerio, Alliance of Genome Resources disease annotations

A thoracic disease which may involve inflammation of pleura, collection of air within the pleural cavity, abnormal collection of pleural fluid, abnormal growths on the pleura (pleural tumor) and pleural plaques. The main causes of pleural diseases including pleural effusions are congestive heart failure, malignancy, parapneumonic infections and pulmonary embolism.

Identifier: DOID:1532
Synonyms: disorder of pleura; non-neoplastic pleural disease; pleural diseases
Parent terms: is a lower respiratory tract disease
Child terms with annotated genes: pleurisy (30); pleural tuberculosis (14); pneumothorax (3); pleural empyema (4); pulmonary blastoma (4); Pleural Neoplasms (17); Chylothorax (2)
Evidence codes: IEA electronic annotation

Associated genes (8):
- ace (angiotensin I converting enzyme (peptidyl-dipeptidase A) 1): marker via orthology, IEA based on ACE (Hsa)
- ace2 (angiotensin converting enzyme 2): marker via orthology, IEA based on ACE2 (Hsa)
- ada (adenosine deaminase): marker via orthology, IEA based on ADA (Hsa)
- il15 (interleukin 15): marker via orthology, IEA based on IL15 (Hsa)
- il1fma (interleukin-1 family member A): marker via orthology, IEA based on IL1RN (Hsa)
- mif (macrophage migration inhibitory factor): marker via orthology, IEA based on MIF (Hsa)
- mmp2 (matrix metallopeptidase 2): marker via orthology, IEA based on MMP2 (Hsa)
- mmp9 (matrix metallopeptidase 9): marker via orthology, IEA based on MMP9 (Hsa)

Further genes annotated to more specific terms (66):
ada2a, ada2b, alox5b.1, alox5b.2, alox5b.3, anxa1a, anxa1b, anxa1c, anxa1d, bap1, bdkrb2, ccl35.2, ccl38.1, ccl38.6, ccl39.6, ccr11.1, ccr2, chrna7a, csf3a, csf3b, dicer1, elk3, emx2, esr1, ezh2,
fgf9, flcn, fmr1, foxp3a, foxp3b, fxr2, hmox1a, hmox1b, icam3, il17a/f1, il17a/f2, il17a/f3, il1b, il7r, itga9, kdm6a, kdm6al, mir200b, mlh1, ncoa2, nf2a, nf2b, nos2a, nos2b, pla2g6,
plaua, plaub, ptafr, ptgs2a, ptgs2b, serpine1, setd2, si:dkey-63b1.1, slc7a5, smo, tlr4ba, tnca, tncb, tnfa, yy1a, yy1b
